Peters plus syndrome
Homo sapiens, Harmonizome dataset ClinVar Gene-Phenotype Associations

Peters plus syndrome is an autosomal recessively inherited syndromic developmental defect of the eye (see this term) characterized by a variable phenotype including Peters anomaly (see this term) and other anterior chamber eye anomalies, short limbs, hand abnormalities (i.e. broad distal extremities), characteristic facial features (upper lip with cupid bow, short palpebral fissures), cleft lip/palate and mild to severe developmental delay/intellectual disability. Other associated abnormalities reported in some patients include congenital heart defects (i.e. hypoplastic left heart, absence of right pulmonary vein, bicuspid pulmonary valve), genitourinary anomalies (hydronephrosis, renal hypoplasia, renal and ureteral duplication, multicystic dysplastic kidneys, glomerulocystic kidneys), and congenital hypothyroidism. (Orphanet Rare Disease Ontology, Orphanet_709)

Link: http://www.omim.org/entry/261540
Set type: phenotype
Association: gene-phenotype associations by crowd-sourced curation
Measurement: genetic association by literature curation

Genes (1):
- B3GLCT (beta 3-glucosyltransferase)
